# 15832406-Table3

Organism: Homo sapiens
Source: Harmonizome dataset GeneSigDB Published Gene Signatures
Set type: PubMedID
Association: gene-PubMedID associations by PubMedID of publication reporting gene signature
Measurement: association by data aggregation

Genes (9):
- AKR1D1 (aldo-keto reductase family 1 member D1)
- CDYL (chromodomain Y like)
- DDX21 (DExD-box helicase 21)
- DHX8 (DEAH-box helicase 8)
- FOXM1 (forkhead box M1)
- H4C12 (H4 clustered histone 12)
- LDLR (low density lipoprotein receptor)
- OGN (osteoglycin)
- TBL3 (transducin beta like 3)

Study: PMID:15832406
Link: http://genesigdb.org/genesigdb/signaturedetail.jsp?signatureId=15832406-Table3
